Phenotype: decreased pons size
Species: Rattus norvegicus
Database: Rat Genome Database, Mammalian Phenotype annotations
Description: decreased size of or number of the nerve fibers in the pons
Identifier: MP:0020533
Synonyms: reduced pons size; small pons
Parent terms: is a abnormal pons size

Genes whose perturbation gives this phenotype (1):
- Pclo (piccolo (presynaptic cytomatrix protein)): PMID:31074746
